Set: TG(20:0/20:4(8Z,11Z,14Z,17Z)/22:4(7Z,10Z,13Z,16Z))
Species: Homo sapiens
Database: Harmonizome dataset HMDB Metabolites of Enzymes
Link: http://www.hmdb.ca/metabolites/HMDB46144
Set type: metabolite
Association: protein-metabolite associations by manual literature curation
Measurement: association by literature curation

Genes (34):
- APOA1 (apolipoprotein A1)
- APOA4 (apolipoprotein A4)
- APOA5 (apolipoprotein A5)
- APOB (apolipoprotein B)
- APOC3 (apolipoprotein C3)
- APOE (apolipoprotein E)
- CD36 (CD36 molecule (CD36 blood group))
- CEL (carboxyl ester lipase)
- CES1 (carboxylesterase 1)
- CETP (cholesteryl ester transfer protein)
- CPT1A (carnitine palmitoyltransferase 1A)
- CPT1B (carnitine palmitoyltransferase 1B)
- CPT2 (carnitine palmitoyltransferase 2)
- DGAT1 (diacylglycerol O-acyltransferase 1)
- DGAT2 (diacylglycerol O-acyltransferase 2)
- LIPA (lipase A, lysosomal acid type)
- LIPC (lipase C, hepatic type)
- LIPE (lipase E, hormone sensitive type)
- LIPF (lipase F, gastric type)
- LIPG (lipase G, endothelial type)
- LPL (lipoprotein lipase)
- MGLL (monoglyceride lipase)
- MOGAT1 (monoacylglycerol O-acyltransferase 1)
- MOGAT2 (monoacylglycerol O-acyltransferase 2)
- MOGAT3 (monoacylglycerol O-acyltransferase 3)
- MTTP (microsomal triglyceride transfer protein)
- P4HB (prolyl 4-hydroxylase subunit beta)
- PLB1 (phospholipase B1)
- PNLIP (pancreatic lipase)
- PNLIPRP1 (pancreatic lipase related protein 1)
- PNLIPRP2 (pancreatic lipase related protein 2 (gene/pseudogene))
- PNPLA3 (patatin like domain 3, 1-acylglycerol-3-phosphate O-acyltransferase)
- PNPLA4 (patatin like domain 4, phospholipase and triacylglycerol lipase)
- SLC27A1 (solute carrier family 27 member 1)
